# xanthine catabolic process

Organism: Homo sapiens
Source: Gene Ontology annotations
Aspect: biological process
Evidence codes: IBA biological aspect of ancestor; IDA direct assay; IEA electronic annotation

The chemical reactions and pathways resulting in the breakdown of xanthine, 2,6-dihydroxypurine, a purine formed in the metabolic breakdown of guanine but not present in nucleic acids.

Genes annotated directly (1):
- XDH (xanthine dehydrogenase): involved in, IDA PMID:17301077; IDA PMID:8670112; IBA; IEA

Identifier: GO:0009115
Synonyms: xanthine breakdown; xanthine catabolism; xanthine degradation
Parent terms: is a purine nucleobase catabolic process; is a xanthine metabolic process
